Organism: Homo sapiens
Source: Gene Ontology annotations
Aspect: cellular component
Evidence codes: IDA direct assay; IEA electronic annotation

Genes annotated directly (12):
- PALM (paralemmin): located in, IDA PMID:14978216; IEA
- UTRN (utrophin): located in, IDA (part of platelet) PMID:16803572; IEA
- ITGAV (integrin subunit alpha V): located in, IDA (existence overlaps mitotic cell cycle) PMID:25063885
- ARF6 (ARF GTPase 6): located in, IDA PMID:14978216; IEA
- ANTXR1 (ANTXR cell adhesion molecule 1): located in, IDA PMID:16762926; IEA
- GAP43 (growth associated protein 43): located in, IDA PMID:14978216; IEA
- DMD (dystrophin): located in, IDA (part of platelet) PMID:16803572; IEA
- SYNE2 (spectrin repeat containing nuclear envelope protein 2): located in, IDA PMID:15671068
- TBC1D10C (TBC1 domain family member 10C): located in, IDA PMID:17562788
- ITGA3 (integrin subunit alpha 3): located in, IDA PMID:10455171; IEA
- ITGB3 (integrin subunit beta 3): located in, IDA (existence overlaps mitotic cell cycle) PMID:25063885
- PDPN (podoplanin): located in, IDA PMID:17046996; IEA

Genes annotated directly: located in, IEA (6):
FZD9, HLA-G, MYO10, NF2, TTYH1, VASP

GO term: filopodium membrane
The portion of the plasma membrane surrounding a filopodium.
Identifier: GO:0031527
Parent terms: is a cell projection membrane; part of filopodium
